# NSC-98938

Organism: Homo sapiens
Source: DGIdb

Targets (4):
- GMNN (geminin DNA replication inhibitor): DTC
- IDH1 (isocitrate dehydrogenase (NADP(+)) 1): DTC
- MAPK1 (mitogen-activated protein kinase 1): DTC
- MAPT (microtubule associated protein tau): DTC
